Organism: Homo sapiens
Source: ChEA3 tissue library, innate immunity
Content: genes co-expressed with the factor in samples of this tissue

Co-expressed genes (300):
LCOR, PHC3, KMT2C, USP34, BRD10, LATS1, ZNF587, PRRC2C, NHLRC2, SETD2, NIPBL, SMG1, ANKRD17, TTC17, CHD9, RALGAPA1, KMT2E, HOOK3, TRIM33, MAN1A2, BLTP1, BRWD3, AGO3, INO80D, PRDM10,
TAOK1, BDP1, NR2C2, PPP1R12A, TCERG1, HELZ, ZNF621, PBRM1, NCOA2, ZBTB37, ZNF264, GABPA, ARID1A, SMC5, PRR14L, PHIP, RBM33, RIF1, ZNF236, SPEN, UGGT1, ZNF609, ALG10B, QSER1, TUT4,
BCLAF3, MED13L, CCDC88C, ZNF148, HIPK1, ROCK1, EP300, NF1, SCAF8, MBD5, SLMAP, CREBBP, BCLAF1, TNRC6B, RAB11FIP2, N4BP2L2, UBXN7, ZNF24, SBF2, UBN2, IREB2, ZBTB44, DDX17, PHF20L1, RFX7,
NIN, ZSCAN29, GPATCH8, DNAJC10, PIK3C3, GCC2, HERC1, R3HDM2, SECISBP2L, JMJD1C, ARID1B, FRYL, RBM26, MKLN1, NCOR1, U2SURP, BAZ2B, ARID2, TTC14, AVL9, WNK1, TULP4, NSD1, KIAA1143, ERCC6L2,
GPALPP1, EPM2AIP1, ZNF37BP, RALGAPB, NEMF, ZMYM4, ZNF106, TAF1, PUS7L, LTN1, ZNF623, SIN3A, TNRC6A, LRIG2, ZC3H11A, SOS2, PRP4K, TCF20, KMT2A, EEA1, ALMS1, ANGEL2, SP3, ZNF8, HECTD4,
MYCBP2, DPY19L3, ZNF37A, ZRANB2, DLG1, PTAR1, THUMPD1, POGZ, PPP4R3B, MACF1, MIGA1, AKAP9, FAN1, EP400, SRRM1, CDK12, TBL1XR1, SENP6, MRTFB, ZNF644, USP49, ESCO1, MLLT10, RLIM, SREK1,
PTPN4, CHD6, ZNF12, NAPG, ZNF445, APC, VPS13C, HMGXB4, GATAD2B, ANKRD12, RPRD2, NKTR, PANK3, TASOR, PHF3, BOD1L1, AGO1, KIF5B, ATXN2, TTBK2, MINDY2, CCDC88A, BIRC6, HYCC2, KAT6B,
ARFGEF1, ATM, ATG2B, HAPSTR1, KAT6A, SLC25A36, POU2F1, BRWD1, WDFY3, ZNF605, ERBIN, SECISBP2, DCAF10, MBTD1, ZNF292, BBX, BPNT2, PRPF40A, SCAF11, BRAF, ATAD2B, WIPF2, CASP8AP2, SRCAP, MYO9A,
VPS13A, ZNF91, EPC2, MTDH, TRIM44, VHL, ZC3H14, CNOT6L, SETD5, USP37, DCAF17, CDK13, BMS1P1, PDS5B, CDKL5, SMCHD1, R3HDM1, TOPBP1, PURA, DMTF1, SP1, RALGAPA2, ARID4A, VPS13D, GOLGB1,
CPLANE1, RNF169, DPP8, TMEM170B, SMARCA2, MDN1, SHPRH, DNAJB14, KIF27, LRRC58, ZNF652, CRYBG3, ASTN2, CHD8, BIVM-ERCC5, DBT, STRN, MON2, ASH1L, KRR1, AGTPBP1, KANSL1, RO60, SLC35E1, TRRAP,
GOLM2, EIF4B, LPP, ZNF431, CAPN7, MARF1, CEP295, USP9X, LRRC37BP1, TSHZ1, HP1BP3, PCDHA4, CCDC90B, REST, ZKSCAN8, TET3, HIPK2, TMOD3, CELF1, SON, SPICE1, RFC1, TPR, DDX6, ZNF518A,
REV3L, RNPC3, TMF1, FAM193A, ATXN7, STAG2, ZC3H6, ASXL2, PEX1, ZNF154, FRY, SPECC1, SCAI, ANKRD36, MTR, GTPBP10, FRS2, RBM25, PDS5A, RAB3GAP2, KIAA1328, MRPL42, PNISR, DYRK1A, DHX36

Transcription factor: USF3 (upstream transcription factor family member 3)
